Organism: Homo sapiens
Source: Alliance of Genome Resources disease annotations
Evidence codes: IAGP association of genotype and phenotype; IEA electronic annotation

Associated genes (3):
- FGFR2 (fibroblast growth factor receptor 2): implicated, IAGP
- TWIST2 (twist family bHLH transcription factor 2): implicated via orthology, IEA based on hlh-8 (Cel)
- TWIST1 (twist family bHLH transcription factor 1): implicated via orthology, IEA based on Twist1 (Mmu), hlh-8 (Cel) | implicated, IAGP

Disease: Saethre-Chotzen syndrome
An acrocephalosyndactylia that has material basis in a genetic mutation in the TWIST1 gene which results in premature fusion located in skull.
Identifier: DOID:14768
Synonyms: acrocephalosyndactylies, type 3; acrocephalosyndactylies, type III; acrocephalosyndactyly III; acrocephalosyndactyly type III; ACS3; ACS III
Parent terms: is a autosomal dominant disease; is a acrocephalosyndactylia
